Set: PMC8359208-JRE-56-679-s005.xlsx-Down-regulated-Ensembl ID
Species: Homo sapiens
Database: Enrichr library Rummagene signatures
Study: PMC8359208
Set type: gene sets mined from supplementary tables of open-access papers
Resource: https://rummagene.com/

Labelled down (50):
AADAC AADACL2 AQP5 ASPRV1 BARX1 BOC CCER2 CDON CHP2 COMP DNASE1L2 DNER DSC1 ELMOD1 FLG2 FREM2 HRNR ISL2 KPRP KRT1 KRT10 KRT2 KRT27 KRT76 LCE1B
LCE1C LCE1E LCE1F LCE3A LCE3B LCE3C LCE3D LCE3E LCE6A LGALS7 LGALS7B LORICRIN MAPT MT4 NKPD1 NOS1 NPR3 PRELP PSORS1C2 SERPINA12 SERPINB12 SFRP1 SHISA9 STAC2 TNNT3
